# epiblast

Organism: Danio rerio
Source: Alliance of Genome Resources curated wild-type expression
Aspect: zebrafish anatomy

The outer of the two layers of the blastoderm that form during gastrulation, corresponding to primitive ectoderm during gastrulation and to the definitive ectoderm after gastrulation.

Genes expressed here (82):
- msx1b (muscle segment homeobox 1b): (Gastrula:75%-epiboly, RNA in situ) PMID:16631154
- foxi1 (forkhead box i1): (Gastrula:Shield, RNA in situ) PMID:15703279; (Gastrula:Shield, RNA in situ) PMID:21915332
- pax2a (paired box 2a): (Gastrula:90%-epiboly, immunohistochemistry) PMID:1361000
- trim33 (tripartite motif containing 33): (Gastrula:Shield, RNA in situ)
- numa1 (nuclear mitotic apparatus protein 1): (Gastrula:Shield, RNA in situ) PMID:21074723; (Gastrula:75%-epiboly, RNA in situ) PMID:21074723
- pcdh18a (protocadherin 18a): (Gastrula:90%-epiboly, RNA in situ) PMID:18468594; (Gastrula:75%-epiboly, RNA in situ) PMID:18468594; 1 more
- dlb (deltaB): (Gastrula:90%-epiboly, RNA in situ) PMID:9425132; (Gastrula:Bud, RNA in situ) PMID:9425132; 1 more
- dld (deltaD): (Gastrula:90%-epiboly, RNA in situ) PMID:9425132
- id:ibd5098 (id:ibd5098): (Gastrula:Shield, RNA in situ)
- id:ibd5105 (id:ibd5105): (Gastrula:Shield, RNA in situ)
- bmpr1aa (bone morphogenetic protein receptor type 1Aa): (Gastrula:75%-epiboly, RNA in situ) PMID:9834197
- mcc (MCC regulator of WNT signaling pathway): (Gastrula:Bud, RNA in situ) PMID:25183869; (Gastrula:Shield, RNA in situ) PMID:25183869
- crabp2a (cellular retinoic acid binding protein 2, a): (Gastrula:75%-epiboly, RNA in situ) PMID:15661643; (Gastrula:Bud, RNA in situ) PMID:15661643
- tbxta (T-box transcription factor Ta): (Gastrula:Germ-ring, immunohistochemistry) PMID:1295726; (Gastrula:90%-epiboly, immunohistochemistry) PMID:7905819; 4 more
- wnt8a (wingless-type MMTV integration site family, member 8a): (Gastrula:Shield, RNA in situ) PMID:21915332
- tfap2a (transcription factor AP-2 alpha): (Gastrula:Shield, RNA in situ) PMID:19013452
- msx3 (muscle segment homeobox 3): (Gastrula:75%-epiboly, RNA in situ) PMID:16631154
- siah1 (siah E3 ubiquitin protein ligase 1): (Gastrula:Shield, RNA in situ)
- nacc1a (nucleus accumbens associated 1, BEN and BTB (POZ) domain containing a): (Gastrula:Shield, RNA in situ)
- rbis (ribosomal biogenesis factor): (Gastrula:Shield, RNA in situ)
- bmp2b (bone morphogenetic protein 2b): (Gastrula:Shield, RNA in situ) PMID:29180568; (Gastrula:Shield, RNA in situ) PMID:21915332
- vox (ventral homeobox): (Gastrula:Shield, RNA in situ) PMID:29180568
- zic2a (zic family member 2 (odd-paired homolog, Drosophila), a): (Gastrula:90%-epiboly, RNA in situ) PMID:23937294
- foxb1b (forkhead box B1b): (Gastrula:Bud, RNA in situ) PMID:9778500
- pou5f3 (POU domain, class 5, transcription factor 3): (Gastrula:Bud, RNA in situ) PMID:7669688
- etv6 (ETS variant transcription factor 6): (Gastrula:Shield, RNA in situ)
- foxb1a (forkhead box B1a): (Gastrula:Shield, RNA in situ) PMID:15703282
- pcdh8.1 (protocadherin 8, tandem duplication 1): (Gastrula:Shield, RNA in situ) PMID:9693142
- akap12b (A-kinase anchoring protein 12b): (Gastrula:Shield, RNA in situ)
- klf4 (KLF transcription factor 4): (Gastrula:75%-epiboly, immunohistochemistry) PMID:30933982; (Gastrula:Shield, immunohistochemistry) PMID:30933982; 1 more
- id:ibd5149 (id:ibd5149): (Gastrula:Shield, RNA in situ)
- fgf8a (fibroblast growth factor 8a): (Gastrula:Shield, RNA in situ) PMID:9334274; (Gastrula:50%-epiboly, RNA in situ) PMID:9334274; 4 more
- mdkb (midkine b): (Gastrula:Shield, RNA in situ) PMID:11133157
- tbx16l (T-box transcription factor 16, like): (Gastrula:75%-epiboly, RNA in situ) PMID:9693141
- gclm (glutamate-cysteine ligase, modifier subunit): (Gastrula:Shield, RNA in situ)
- gnav1 (guanine nucleotide binding protein (G protein) alpha v1): (Gastrula:Shield, RNA in situ) PMID:38727814
- acvr1ba (activin A receptor type 1Ba): (Gastrula:90%-epiboly, RNA in situ) PMID:9012495
- id1 (inhibitor of DNA binding 1, HLH protein): (Gastrula:Shield, RNA in situ)
- rarab (retinoic acid receptor, alpha b): (Gastrula:90%-epiboly, RNA in situ) PMID:16455309; (Gastrula:Bud, RNA in situ) PMID:16455309; 2 more
- evla (Enah/Vasp-like a): (Gastrula:Shield, RNA in situ)
- rasgef1ba (RasGEF domain family, member 1Ba): (Gastrula:Germ-ring, RNA in situ) PMID:17239665
- hoxb1b (homeobox B1b): (Gastrula:75%-epiboly, RNA in situ) PMID:11493564
- nrarpa (NOTCH regulated ankyrin repeat protein a): (Gastrula:Shield, RNA in situ)
- ctnnb1 (catenin beta 1): (Gastrula:Shield, immunohistochemistry) PMID:15703282; (Gastrula:Shield, RNA in situ)
- si:ch211-279m15.1 (si:ch211-279m15.1): (Gastrula:Shield, RNA in situ)
- gsc (goosecoid): (Gastrula:Shield, RNA in situ) PMID:24335906
- tbx16 (T-box transcription factor 16): (Gastrula:75%-epiboly, RNA in situ) PMID:9693141
- cdx1b (caudal type homeobox 1 b): (Gastrula:75%-epiboly, RNA in situ) PMID:18234726
- kif26ab (kinesin family member 26Ab): (Gastrula:Shield, RNA in situ)
- gata2a (GATA binding protein 2a): (Gastrula:Shield, RNA in situ) PMID:19580801; (Gastrula:Shield, RNA in situ) PMID:19013452; 2 more
- id:ibd1172 (id:ibd1172): (Gastrula:Shield, RNA in situ)
- sox2 (SRY-box transcription factor 2): (Gastrula:Shield, RNA in situ) PMID:19013452; (Gastrula:Shield, RNA in situ) PMID:19580801
- fosab (Fos proto-oncogene, AP-1 transcription factor subunit b): (Gastrula:75%-epiboly, RNA in situ) PMID:36077499
- dact2 (dishevelled binding antagonist of beta catenin 2): (Gastrula:Bud, RNA in situ) PMID:15765513; (Gastrula:90%-epiboly, RNA in situ) PMID:15765513; 2 more
- raraa (retinoic acid receptor, alpha a): (Gastrula:75%-epiboly, RNA in situ) PMID:18929555
- zic1 (zic family member 1 (odd-paired homolog, Drosophila)): (Gastrula:90%-epiboly, RNA in situ) PMID:9778500; (Gastrula:Shield, RNA in situ) PMID:29162723
- bmp4 (bone morphogenetic protein 4): (Gastrula:75%-epiboly, RNA in situ) PMID:27406002; (Gastrula:Shield, RNA in situ) PMID:21915332
- hey1 (hes related family bHLH transcription factor with YRPW motif 1): (Gastrula:Shield, RNA in situ)
- zic2b (zic family member 2 (odd-paired homolog, Drosophila) b): (Gastrula:Shield, RNA in situ) PMID:15703279; (Gastrula:90%-epiboly, RNA in situ) PMID:23937294
- sox19b (SRY-box transcription factor 19b): (Gastrula:Shield, RNA in situ) PMID:15703279
- dla (deltaA): (Gastrula:Bud, RNA in situ) PMID:9425132; (Gastrula:90%-epiboly, RNA in situ) PMID:9425132; 1 more
- trpa1b (transient receptor potential cation channel, subfamily A, member 1b): (Gastrula:Shield, RNA in situ) PMID:39587668
- cdx4 (caudal type homeobox 4): (Gastrula:Shield, RNA in situ) PMID:21915332
- adcyap1a (adenylate cyclase activating polypeptide 1a): (Gastrula:Bud, RNA in situ) PMID:12483690
- dact1 (dishevelled binding antagonist of beta catenin 1): (Gastrula:90%-epiboly, RNA in situ) PMID:15765513; (Gastrula:Shield, RNA in situ) PMID:15765513; 1 more
- eve1 (even-skipped-like1): (Gastrula:Germ-ring, RNA in situ) PMID:7905819; (Gastrula:Shield, RNA in situ) PMID:7905819; 1 more
- otx1 (orthodenticle homeobox 1): (Gastrula:75%-epiboly, RNA in situ) PMID:7893604; (Gastrula:75%-epiboly, RNA in situ) PMID:8619954
- cdh1 (cadherin 1, type 1, E-cadherin (epithelial)): (Gastrula:Shield, RNA in situ) PMID:15689372; (Gastrula:Shield, immunohistochemistry) PMID:15703282
- cyp26a1 (cytochrome P450 family 26 subfamily A member 1): (Gastrula:Shield, RNA in situ) PMID:23937294; (Gastrula:Shield, RNA in situ); 1 more
- id:ibd2799 (id:ibd2799): (Gastrula:Shield, RNA in situ)
- dlx3b (distal-less homeobox 3b): (Gastrula:Shield, RNA in situ)
- sox3 (SRY-box transcription factor 3): (Gastrula:Shield, RNA in situ) PMID:19580801
- foxj1b (forkhead box J1b): (Gastrula:75%-epiboly, RNA in situ) PMID:18956329; (Gastrula:Shield, RNA in situ) PMID:18956329
- sb:cb81 (sb:cb81): (Gastrula:Shield, RNA in situ) PMID:23922899
- tp63 (tumor protein p63): (Gastrula:Shield, RNA in situ) PMID:15703279
- rarga (retinoic acid receptor gamma a): (Gastrula:90%-epiboly, RNA in situ) PMID:16455309; (Gastrula:75%-epiboly, RNA in situ) PMID:18929555; 2 more
- antxr2a (ANTXR cell adhesion molecule 2a): (Gastrula:Shield, immunohistochemistry) PMID:23201782
- fosb (FosB proto-oncogene, AP-1 transcription factor subunit): (Gastrula:75%-epiboly, RNA in situ) PMID:36077499
- hes3 (hes family bHLH transcription factor 3): (Gastrula:75%-epiboly, RNA in situ) PMID:15169758
- wwp2 (WW domain containing E3 ubiquitin protein ligase 2): (Gastrula:Shield, RNA in situ)
- ets1 (ETS proto-oncogene 1, transcription factor): (Gastrula:Shield, RNA in situ)
- otx2b (orthodenticle homeobox 2b): (Gastrula:75%-epiboly, RNA in situ) PMID:7893604

Identifier: ZFA:0000018
Parent terms: is a anatomical entity; is a embryonic structure; part of germ ring
